# positive regulation of circadian rhythm

Organism: Drosophila melanogaster
Source: Gene Ontology annotations
Aspect: biological process
Evidence codes: IMP mutant phenotype

Any process that activates or increases the frequency, rate or extent of a circadian rhythm behavior.

Genes annotated directly (2):
- CG5808 (uncharacterized protein): involved in, IMP PMID:40384934
- ctrip (circadian trip): involved in, IMP PMID:21525955

Further genes annotated to more specific terms (26):
wake, Nca, Oamb, homer, park, Acer, bgm, Ih, Dh31, dyw, cue, Pink1, Ets96B, rho-5, mld, SIFa, BTBD9, Shab, Sh, Pdf, mir-263b, EcR, mir-92a, hll, Hk,
qvr

Identifier: GO:0042753
Synonyms: up regulation of circadian rhythm; up-regulation of circadian rhythm; upregulation of circadian rhythm
Parent terms: is a regulation of circadian rhythm; is a positive regulation of biological process
Regulates: positively regulates circadian rhythm
Child terms with annotated genes: positive regulation of circadian sleep/wake cycle, wakefulness (5); positive regulation of circadian sleep/wake cycle, sleep (18); positive regulation of locomotor rhythm (3)
